# abnormal afterhyperpolarization

Organism: Rattus norvegicus
Source: Rat Genome Database, Mammalian Phenotype annotations

anomaly in the currents that follow an action potential and influence firing frequency and neuronal integration

Genes whose perturbation gives this phenotype (3):
- Scn9a (sodium voltage-gated channel alpha subunit 9): PMID:31550995
- Fmr1 (fragile X messenger ribonucleoprotein 1): PMID:36536454
- Depdc5 (DEP domain containing 5, GATOR1 subcomplex subunit): PMID:26873552

Identifier: MP:0003412
Synonyms: abnormal AHP
Parent terms: is a abnormal nervous system electrophysiology
